Disease: Bronchomalacia
Species: Homo sapiens
Database: DisGeNET, all sources
UMLS: C0264353
Class: Disease or Syndrome

Score 0.1 to 0.3 (10):
MYRF, ERF, FGFR1, FGFR2, FLNB, HRAS, ORC4, POR, LTBP4, ORC6
